# phosphoribosylaminoimidazolesuccinocarboxamide synthase activity

Organism: Danio rerio
Source: Gene Ontology annotations
Aspect: molecular function
Evidence codes: IBA biological aspect of ancestor; IEA electronic annotation

Catalysis of the reaction: 5-amino-1-(5-phospho-D-ribosyl)imidazole-4-carboxylate + L-aspartate + ATP = (2S)-2-[5-amino-1-(5-phospho-beta-D-ribosyl)imidazole-4-carboxamido]succinate + ADP + 2 H+ + phosphate.

Genes annotated directly (2):
- paics (phosphoribosylaminoimidazole carboxylase, phosphoribosylaminoimidazole succinocarboxamide synthetase): enables, IEA
- si:dkey-261j15.2 (si:dkey-261j15.2): enables, IBA

Identifier: GO:0004639
Parent terms: is a acid-amino acid ligase activity
